Organism: Homo sapiens
Source: DISEASES (Jensen lab), knowledge channel; confidence from 1 to 5

Genes annotated directly (1):
- ALPL (alkaline phosphatase, biomineralization associated): confidence 5, MedlinePlus

Term: hypophosphatasia
A syndrome characterized by disruption of mineralization of bones and teeth that has material basis in mutation in the ALPL gene on chromosome 1p36.12.
Identifier: DOID:14213
Synonyms: deficiency of alkaline phosphatase; hypophosphatasias
Parent terms: is a autosomal genetic disease; is a syndrome; is a metal metabolism disorder
